Axonemal outer arm dynein intermediate chains (DYNOA-IC)
Drosophila melanogaster, FlyBase gene groups

Identifier: FBgg0000387
Parent terms: subgroup of Axonemal dynein intermediate chains (DYNA-IC)

Members (4):
- CG10859 (uncharacterized protein)
- CG1571 (uncharacterized protein)
- CG9313 (uncharacterized protein)
- Dnai2 (dynein, axonemal, intermediate chain 2)
